Gene set: T-tubule
Species: Homo sapiens
Database: Harmonizome dataset COMPARTMENTS Text-mining Protein Localization Evidence Scores 2025
Description: Invagination of the plasma membrane of a muscle cell that extends inward from the cell surface around each myofibril. The ends of T-tubules make contact with the sarcoplasmic reticulum membrane. (Gene Ontology, GO_0030315)
Link: http://amigo.geneontology.org/amigo/term/GO:0030315
Set type: cellular component
Association: protein-cellular component associations from automated text-mining of biomedical literature
Measurement: association by text-mining

Genes (1000):
RYR1 RYR2 CACNA1C JPH2 CAV3 TRDN CACNA1S JPH1 QDPR SCN5A BIN1 DNAH8 CACNA1D DYSF STAC3 JPH4 MYH14 ASPH CALM3 SYPL2 JPH3 CALML3 CALML6 CALML4 CALML5
RYR3 MTM1 KCNJ2 INS SCN4A CASQ1 DMD ANK2 ATP2A2 CASQ2 SLC2A4 CLCN1 PRKACG PRKACB GJA1 TCAP ATP2A1 FKBP1B KCNH2 MYH6 ADRB2 CACNA1F STIM1 ANK3 FBF1
KCNQ1 TRPC3 JSRP1 SPEG SLC8A1 CAV1 TRIM72 HCN4 ITPR1 CACNB2 KCND3 ITPR3 AGXT OSTF1 MYL2 MYH7 DNM2 NPPA TNNI1 ACTN2 AKT1 CREB1 RAPGEF4 GAPDH CKM
FKBP1A KCNA3 OBSCN RAPGEF3 FXYD1 MCU CKMT2 TRPC1 SLN TNNT2 AKAP6 KCNA5 CKB CKMT1B BDNF KCNIP2 IGF1 SLMAP KCNE1 SCN1B CYBB ADRB1 PKP2 CACNA2D1 SCN1A
TAC1 AKAP7 SRL AKAP5 AHNAK PVALB CAPN3 CACNA1H KCTD11 KCND2 ADCY5 IL6 MYBPC3 EDN1 PXDNL KCNJ5 CACNB1 TGFB1 TRPC6 MTHFR CSRP3 PDE4A DAG1 TNF KCNJ11
CACNA1G GPT SRC ORAI1 NANOS1 OXT SCN8A CAV2 MBNL1 AKAP1 PPARGC1A ADCY6 ANK1 MYL7 ACE CAMK4 STAC DLG1 IL1B SCN3B MYOF GRIN2B NANOS3 ALDH7A1 GATA4
LLGL1 SCN3A APP SGCD INSR KCNJ4 CACNA1B MTOR AMPH CACNA1A FN1 VSTM4 NEB POPDC2 MYOD1 TBC1D4 H1-1 PDE3A STAC2 PIK3CG SNTA1 GJA5 MYOG PDE5A PIK3CA
DDI2 CTRB2 SCN2A CTRB1 CAVIN1 CAVIN4 KCNA4 GRIN2A CAMK2G GNAQ PIK3CB KCNE2 MTMR14 CLSTN1 POPDC1 TBX5 CTNNB1 CD4 PDE4D MAPK3 MFN2 MYC SPTBN4 NOX4 VCL
KCNJ8 MSTN RANGRF H1-5 IRF6 CDH2 GSK3B AKAP9 FOS MYL3 GRIA1 GCG PRKG1 ITPR2 CYCS MBNL2 TRPC4 APOE LEP LRRC10 UTRN KCNJ3 SCN2B TBC1D1 AGTR1
CD8A MEF2C SRI KCNMA1 S100A1 PDGFRA ACHE GPD1L TP53 KCNJ12 MYBPC2 SELENON IFNG CAPN1 POPDC3 SSPN EGF CASP3 PAX7 ADRB3 KCNB1 STIM2 EHD2 NKX2-5 KCNE5
NPPB MYH2 JUN EHD3 SCN4B KIT GRIA2 AGRN NCF1 SGCG SLC9A1 AKAP10 SCN10A ESR1 ACTN3 KCNE3 MB POMC SGCA VWF DSG2 IL10 ACTC1 TRPV1 KCNC1
XDH TPM1 ENTHD1 TRPV4 ACTA1 CAMK2A MYL4 SLC6A3 TECRL CCDC78 BCL2 BMP4 NEXN HIF1A VDAC1 PPARA PRKCA PECAM1 CACNG1 SLC8B1 MYOZ1 FGF4 SRF SYP GFAP
TTF2 PDE3B TRPM4 SLCO6A1 NAV1 MAPT PLEK2 SLC8A3 STAT3 ARRB1 NCF2 MTMR2 FGF17 FGF10 CTRL PCDHA4 MTMR1 PLEK ZNF804A DMPK NRG1 MBNL3 SLC4A4 IRS1 KCNK3
GAD1 ENTPD2 DSPP LDB3 CELF1 PEDS1 ARIH2 CSRP1 FGF18 ARRB2 MICU1 EGFR FGF22 PYGM PPARG FGF7 FGF3 RBM20 SST PRKD1 TRPV2 NGF FER1L5 FBXO32 FGF8
PIK3C3 FGF20 RHOA KRT19 TPM3 SPRY3 ISL1 FGF16 FGF9 FGF6 CCL2 MTRR STX4 SCN9A GRM6 FGF5 CYBA MTR MYH1 HOMER1 CMYA5 FLNC NFKB1 MYF6 MYOM1
CALR CD58 DRD2 MYPN TRIM26 ADCY9 COMT GRK2 COPS3 ORAI3 NTRK2 NFATC3 KDR CRH MMP9 F3 ZUP1 SIGMAR1 CD36 PANX1 ICAM1 PPP2R5A CACNA1E TRPC5 NCF4
EHD1 REM1 CACNG4 KCNN3 EGR1 KNG1 IL4 PYGB SDHB CAPN2 TRIM67 GJD3 KCNK2 CXXC1 OXTR ANXA2 SDF4 BAG3 NR3C2 IL2 TLR4 ACTG1 LMNA NHLH1 LOX
ERC2 FGF13 MYOT IRX4 SIRT1 NPY FGF12 LGALS4 THY1 ERBB2 RNF216 CD68 MUTYH HACD1 KLF4 ABCC8 NFATC4 DRD4 GSR SYN1 TRIM63 AKAP13 GPT2 ERLN PLAT
CYP3A4 AIF1 ESRRA DNM1L SCARB2 ADIPOQ SLC12A2 RAPSN SOX2 HAND2 TH PYGL DPP4 CTBP2 SLC6A4 GPX2 HDAC4 SPTBN1 ANKRD1 HTR1A LRIT3 FMR1 IL1A GPX3 MFN1
DTNA ESR2 DOC2B GAD2 VCAM1 SCARB1 TCN2 GHRL AHNAK2 TLN2 PTPRC KCNQ2 KCNN2 PRKD3 ANXA6 TLN1 CDH17 PIEZO1 LAMA2 GPX5 CKAP4 ATP2A3 SOX9 CASR LSR
ESRRG PDE1C SLC17A7 GPX8 CALB1 MYH3 PPP3CB JUP TRIP10 CYP2E1 TBL1X DUOX1 HDAC9 GPX6 CXCL8 NEBL GPX7 NPAS4 SDHC MUSK REM2 PSEN1 PITRM1 RBFOX3 TBX18
H2BC21 FIS1 POU5F1 TNNT1 PPIG TPM2 SPTAN1 ATP1A3 MECP2 USP14 ERBB4 TRAT1 NR3C1 WASL PDE4B KCNN4 CA2 ORAI2 TIMP1 BCHE MAOA FYN MMP2 NPR1 MYH4
H1-2 TXN2 BACE1 S100A10 TFAM CAVIN2 CD34 DES SDHD COL1A1 TMOD1 TMOD3 CAMK2B ATP2B3 HEY2 MAF SNCA PPIF NFE2L2 CRHR1 SLC2A1 PLCB1 VAMP2 LOC102724560 NTRK1
ACE2 DCPS NFATC1 CD44 PDE1A MEF2A ANO5 SLC2A2 MTMR12 IGF1R ADCY1 CACNB3 ITGAM MMEL1 DGKH HSPA4 SLC4A7 MAP2K1 MYF5 PTEN MSX1 TJP1 CNBP HINT3 CREM
CACNA2D4 FKRP CLPX CANX ANXA8L1 POSTN GPER1 GRM1 KCNA2 CYP1A2 SNAP25 CCN2 PITX2 AKAP12 TMOD4 SCN11A PDE1B CALM1 GPHN OTOF SLC8A2 NPPC VAX1 NR2F2 PDE9A
MYOCD FHIT MICU2 SVBP YAP1 HTR2A MAOB RPS6KB1 ATP1A4 PRDX2 GRM5 MTHFD1 NOP53 FER1L6 GUK1 PDLIM3 BAX P2RY2 BHMT NANOG PDGFRB NPRL2 RGS4 SARAF EPCAM
FSD2 TBX22 SPRY1 NCAM1 PPP3CA SOD1 GLP1R H3C13 MMP12 PPARGC1B PTK2B CLCN2 PTGS1 MYH8 HDAC5 GNB5 GPRIN1 CACNB4 NF1 CCND1 H3C7 ANXA5 EPS15 IL13 NANOS2
SDHA CA3 CFL2 PCNA MYOZ2 PTGS2 H3-3B TBX20 H3-7 CADM1 H3-5 H3-4 PDK4 CDC42 SPRY2 FOXO1 STIMATE H2AC20 KRT76 DNM1 CFTR LOC107987479 H2AC19 RGS11 CES5A
PLG OPRM1 FZR1 TGFA EDNRA ATP4A SMAD2 CAMK2D CABP4 SNRNP27 PIK3C2A PDE2A KCNJ18 GLB1 HSP90AB1 PYY NEFL SERPINA1 CREBBP NOX5 FOXO3 KEAP1 ATP12A RCAN1 PRKAR2B
NRXN1 TTC23L CS MAPK8 MYOM2 ABCC9 PRKAG2 PLEC EGFLAM SUMO1 HSP90AA1 CD80 IL17F PDYN ILK EHD4 TRPA1 MAPK7 PIR ZNF189 SLC5A2 CEBPD PKM TNNT3 HMGCR
CSF2 BMAL1 PTRH2 NOX1 TRPM1 UCHL3 TBX10 FLNA GRIK1 HRC GNRHR CA4 ELFN1 XIRP1 TEAD1 GRIA4 PPARD S100B NYX FAM187A HPRT1 SYNM TRPM8 TOMM20 CALM2
GRIN2D HMOX1 CXCL12 PLN CAVIN3 SLC32A1 SYNE1 CACNA2D2 KRT7 ATP1A2 TFRC HSPA9 CALB2 ADRA1A BRAF CX3CR1 SYN2 SLC12A5 SLC4A3 TTR SH2D3C MYOM3 TBX3 BNIP3 SLC6A1
NR1H4 KBTBD13 HSPG2 PSEN2 CLOCK ACTA2 MAPK1 CES1 GRM2 ATP2B4 RAP2A SERPINE1 NEDD4 ANKRD2 ATP2B1 KIF5B CAPZA2 GAP43 EDNRB CYP11B2 KCNA1 CCR2 FOXE1 GSTP1 SGCB
FNBP1 CD274 KCNE4 TGFB3 CCL5 CAMKK2 KLHL40 CLIC2 CHRNG CDH5 PDE4C SHH USP25 YIPF7 IDH2 THRB HRAS VPS72 RGS6 GNRH1 SBF2 IL18 IGF2 SNAP23 FAH
SERPINC1 FGFR1 SUCLG2 TMOD2 SYT1 NEDD4L PRL NFASC BECN1 DISC1 LRRC4 SYN3 USP7 OGN CAPNS1 ITGB1 COPS5 HOPX DICER1 CAMK1 GATA6 ARIH1 RGS7 NOS1AP SLC4A8
VAPB IFNA1 ADORA2A PRKN SOD2 ESYT2 PPP1R9B RABIF GLRX SARM1 MIEF2 CLPP C4A UCP2 LNPEP SIRPA ENG HAMP MDM2 REEP5 NTF4 TRPM7 RBFOX2 TRIM32 PINK1
GSTM1 HSPB6 AKT2 GLUL RELN FNDC5 FOXP3 CYP2C9 RBFOX1 SIRT3 MED12 SHANK3 POLR1D CAPZA1 ARCN1 SNTB1 HTR1B KLHL30 ADCY10 ARG2 GNAO1 PI3 LMOD3 FLNB RRAD
TBCE HBEGF LGR5 WNT3A EIF2AK3 HSPA5 PHF12 ANXA1 CASP9 RIPK2 MESP1 THBD OTUB1 ABCB4 CLEC4F STK11 TPH1 CDK5 SAA2 MC4R SYNJ2 RGS2 NES NTS GOT2
PDE4DIP WWTR1 CCL4 ANO1 MFF GZMM DKK1 ADCY7 SERPINF2 IDH1 SLC4A5 PER2 KCNC4 DNTT PPP2R3A RAB4A FPGT-TNNI3K SELENOP UBE2L3 ADRA1B OTUB2 NRXN2 MEF2D IL5 CLTCL1
AXIN2 EMG1 MRLN NOL6 COL3A1 DTNB PDE6B KCNAB1 SLC18A3 PKN1 GOLPH3 COL1A2 PHGDH EPX LETM1 KLK4 LRTOMT VAMP3 ATP1B2 MUC1 FGF21 CES2 UCP3 TERT FLT1
